Organism: Homo sapiens
Source: Harmonizome dataset GeneRIF Biological Term Annotations
Set type: biological term
Association: gene-biological term associations from literature-supported statements describing functions of genes
Measurement: association by literature curation

Genes (271):
TACC1, ASAH2, EIF3J, CD247, PCSK9, TFDP1, PNLIP, ASAH1, CRYAB, CDKN2A, CLDN1, LAMA1, STX1A, CKAP5, HIF1A, FGF12, LAMP3, SPARC, SELE, C3, TRPM2, CSN2, TGM2, FGFR3, ORM1,
CCND1, CRP, ADA2, WNK4, KCNQ1, ATP5F1E, DNAJB4, CD3G, CYB5A, PLA2G5, HSPB1, CALR, ALB, FGFR1, NOD1, MAPRE2, ABCA1, CRYBB1, TRPV1, CPO, PSAP, KLK3, ZAP70, SYT1, CTSD,
CXCR4, GRK6, SLC2A4, SLC46A1, HMGA2, SERPIND1, APOA1, ADAP1, SET, EPM2A, PRDX6, H2AX, ANTXR1, CST3, SYNCRIP, VAPB, PMEL, TIMP1, ITGB3, ZFY, BRAF, AQP4, GZMH, IL6, CSTB,
NTSR1, P2RX4, RB1, RAC1, HAMP, MEF2D, SNCA, TNNI3, LRP1, MMP2, BCL2L1, VWF, CLU, PRNP, CXCL8, PARP10, GFAP, SOD1, ANXA6, SQSTM1, GTF2H4, GLUD2, RNF2, CHIA, MEN1,
NGB, CLDN4, FN1, WFDC5, AKT1, SNCG, MC3R, PIN1, APP, MMP7, TACC3, KCNJ1, NRDC, CYP17A1, ASIC1, MCOLN1, BMI1, CRISP2, HSPD1, AHSG, F2, TP53, PRDX1, CD4, ICAM1,
CYP3A4, SLC9A1, ZNF366, CCR2, GPR68, CUL1, FGF23, PACS2, TLR3, SCNN1B, RIPK2, KCNE3, ATF7IP, GSN, TNKS, S100B, MEPE, PARP1, CAPN2, HTT, SCNN1G, ACTA1, TIMP2, MTF1, MT3,
CLDN2, HNRNPC, ENO2, ANP32B, TGFBR3, NTS, FCGRT, GLB1, SLC28A3, E2F1, SELL, ITGA2B, CLDN3, IL33, ORAI1, KCNJ10, NAP1L1, TMBIM6, CCR5, TNKS2, FURIN, TBCC, CYP19A1, PRF1, PTGS2,
B2M, MAP3K3, APOH, WASF2, AGMO, BLM, FGF1, CD3D, CENPB, SCNN1A, FTL, PACS1, YEATS4, FSHB, ADAMTS13, SUMO3, MEF2A, HMGN2, RNF168, CRTAC1, ITGA7, SPP1, HSPA4, SAA1, EIF3B,
CSNK2A1, VIM, MEF2C, WAPL, PTPA, ABCA3, TFRC, H1-1, MAP1B, STAB1, MDM2, CD3E, ITGAV, ACSL5, NKX3-1, SMG6, AR, STIM1, TNFRSF18, YWHAE, A1BG, TPM1, NDUFS3, FGFR2, PCOLCE,
TOP2A, APOB, MT1A, TPCN1, ABCC9, P2RX7, STIM2, NPM1, GPR65, MED25, ESRRB, ECE1, GTF2E1, SMPD1, TUB, HMGB1, HP, TRPM7, VEGFA, CDC34, PIK3CA, MAPT, STAT2, CDH1, ACP3,
CBLL1, SLC16A1, PRMT7, GPIHBP1, CLN3, HSPE1, DECR1, ORM2, NFKB1, TTR, FOXO1, BCAP31, F8, MAPK14, APBA3, VHL, ANP32A, SELP, MAPK3, BEST1, DEK

Set: acidic
